# intracellular steroid hormone receptor signaling pathway (GO:0030518)

Organism: Drosophila melanogaster
Source: FlyEnrichr library GO Biological Process GeneRIF Predicted zscore
Set type: genes predicted for the term from their co-expression with genes already linked to it

Genes (61):
Sxl, wnd, PDZ-GEF, Pc, Lar, RhoGAPp190, Ptp69D, S6kII, PlexA, psq, Ptp10D, EcR, Sema1a, PlexB, dlp, wde, Atg1, inaE, Pka-C1, ewg, Cip4, toy, mahe, 2mit, wdb,
eIF4EHP, spen, Eph, Plc21C, Eip75B, dlg1, heph, chn, Lrrk, aPKC, AGO1, Nlg3, Galphao, Wnt5, Dop1R2, pum, Sema2b, Ephrin, Ten-a, unc-13, Crtc, chif, Gfrl, Fak, Rbfox1,
Nf1, Unr, ey, Sirt1, DCP2, fs(1)h, g, emc, mei-P26, DIP2, jing
